# abnormal primary and secondary palatal fusion

Organism: Mus musculus
Source: Mouse Genome Informatics, Mammalian Phenotype annotations of single-gene genotypes

any anomaly in the process by which the primary and secondary palates fuse to form the definite palate

Genes whose perturbation gives this phenotype (1):
- Hand2 (heart and neural crest derivatives expressed 2): Hand2<tm1Cse>/Hand2<tm1Dsr> PMID:17531968

Identifier: MP:0021212
Parent terms: is a abnormal palate development
